microRNA set: Expression and Processing of Neurotrophins
Species: Homo sapiens
Database: miEAA, miRPathDB Reactome mature

microRNAs (1):
- hsa-miR-107
